Organism: Caenorhabditis elegans
Source: Gene Ontology annotations
Aspect: molecular function
Evidence codes: IMP mutant phenotype

Genes annotated directly (1):
- syd-2 (Liprin-alpha): enables, IMP PMID:19880746

GO term: cytoskeletal motor activator activity
Binds to and increases the activity of a motor protein.
Identifier: GO:0140660
Parent terms: is a cytoskeletal motor regulator activity; is a molecular function activator activity
